# PMC7611259-EMS114661-supplement-Supplementary Tables.xlsx-ST18-Unnamed 5 ST18

Organism: Homo sapiens
Source: Enrichr library Rummagene transcription factors
Set type: gene sets mined from supplementary tables of open-access papers
Resource: https://rummagene.com/

Genes (41):
CLCNKB LSM3 GATA4 LUC7L2 FHOD3 CWC27 VTI1A TTN ZBTB17 IGF1R FLNC CTSB DNAJC18 SERPINB9 PLEC SH2B3 PRKCA CASQ2 CCDC141 SLC35F1 PKD1 HSPB7 PXN NSF CDKN1A
FNDC3B SYNPO2L YWHAE BAG3 SMARCB1 FAF1 ZNF592 MTSS1 GIPR NMB MYO18B SVIL ALPK3 CCDC136 ACTBL2 CLCNKA

Study: PMC7611259
